# positive regulation of cell growth involved in cardiac muscle cell development

Organism: Homo sapiens
Source: miEAA, miRPathDB GO Biological process mature

microRNAs (3):
- hsa-miR-125a-5p
- hsa-miR-199a-3p
- hsa-miR-199a-5p
